Organism: Homo sapiens
Source: ChEA3 tissue library, liver
Content: genes co-expressed with the factor in samples of this tissue

Co-expressed genes (300):
TMEM181, DHRS2, AP000351.13, KLHL14, FABP6, GPHA2, AC018463.5, EPOP, HOXD1, PYCR1, CLCA1, ACE2, HEPACAM2, RP11-241F15.7, LYPD8, ATOH1, PTTG1IP, KB-1125A3.14, SNX5, NALF2, KISS1R, NOMO1, DUOX2, CRLF1, RP11-146E13.5,
SAPCD2, ETV4, MUC13, TINAGL1, SLC35F2, PDE9A, KRTAP3-1, CEACAM7, HSP90AB1, PTCHD4, ALDH18A1, FCGBP, CYP2W1, BEST4, CCT4, DDX27, ISM2, TAS1R1, STK32C, HOXD3, PAQR8, COL9A3, ATP1A1, DNAJC5, STK25,
AIFM3, RCOR2, CNOT11, SRPK1, TMEM59L, RPN2, ERCC2, KRT37, SPHK1, PLA2G3, SMYD5, CCT7, IGF2BP2, RP11-241F15.9, INSM1, CFC1B, CDR2, AC090774.2, CHGA, ITPR3, PRPF6, EEF1A1, FAM181A, TXNDC5, ZDHHC13,
TMEM221, CACNA2D4, PRMT1, SLC22A31, GSPT1, WRNIP1, SF3B2, MGAT4A, NFE2L3, BPIFB6, RP11-496I2.5, IGKV1OR-2, ARHGEF28, RAD1P1, ELAPOR2, LCE2C, BNIP3P4, RP11-1281K21.1, SEMA3B, RARRES1, DCTN5, TCP1, NOMO2, TEX19, MUC2,
KREMEN2, SINHCAF, EIF2S3B, S100A1, TPD52L2, TLX2, APLN, MRGBP, CLSTN1, SNRPB, ISL2, MAPRE1, HSPA8, AIFM2, SSB, MECOM, SP5, WDR46, FOXK2, SAE1, RP11-344E13.1, CPNE1, FEZF1, CDCP1, SLC39A7,
BHLHE23, SLC6A8, SEC23B, NR5A1, CRIM1, EIF4EBP2P1, SOX9, BCL2L1, GALR2, PRAG1, AEN, PLEKHB2, HOXD4, PLAGL2, C20orf204, TRPC4AP, CDX2, ATIC, TIGD3, NUCLEOLIN, ADAMTS18, MAPK3, NT5DC2, EVPL, XPO5,
LMTK3, TEAD4, LRRC1, AC008694.2, MMRN1, TOMM34, FERMT1, TGIF2, ARFGAP1, TM9SF4, PLOD2, CFC1, MRGPRX4, PHB1P4, SPACDR, NPM3, NXPE2, ERMP1, COX7BP1, BCR, IGF2BP3, SLC4A11, PRMT5, CPE, VCP,
BCAR1, CTD-2542C24.14, RSL24D1P6, HMGA2, PSMB5, RALY, EDA, LRRC59, ADGRG6, SYNJ2, MNX1, RP4-595K12.2, LBX1, KB-1125A3.13, ARB2BP, TSPAN14, BMP4, RAX, PRKCZ, CLIC4P2, ZNF355P, WDFY1, CASKIN1, DDOST, OLA1,
NSMF, UBFD1, PRR35, HEPH, HMX2, SRY, NPAS1, SPMIP9, IL17B, SOX12, AL022345.7, TSPY5P, NHSL3, R3HDM2P1, HK2, LMNB2, RP11-476I15.6, USP7, STT3A, CADM4, GRIN1, EHD4, TLCD3A, PLK1, IPO4,
CDH17, MYOF, SH2D5, POLR3A, P4HB, MOGS, AC254952.1, TRIM71, CTNNBIP1, POLR3E, MAPK13, FOXD4L4, RP11-23J9.3, SBK2, FDXR, SPINDOC, SOHLH1, HOXA10, BRD7, SNX18P3, CYSRT1, EIF3C, RP11-460B17.1, SHISA8, CDC42BPG,
ENTPD6, PLCB3, DGKK, SLC26A3, GULP1, TRNP1, CCDC86, AURKA, CLIC1, SLC16A3, SMPD4, MICB, AGRN, NUP93, CCAR2, SERPINB2, ACTN4, MTFR2, CCDC190, GRIN3B, CHMP4B, RPL9P8, CCT6A, RPE, CCDC137,
ZCCHC3, LAMA4, CYB5B, HSPD1P16, EFTUD2, COASY, NCEH1, FOXQ1, DCBLD1, BAX, KARS1, IST1, CCDC140, LGALS7B, BMAL2, MMP15, ELP1, RP11-530A18.1, MPHOSPH10, RPS12, SCFD1, GORASP2, SND1, TBC1D10B, IGLVIVOR22-1

Transcription factor: POU4F1 (POU class 4 homeobox 1)
